Organism: Caenorhabditis elegans
Source: WormBase anatomy annotations

Genes expressed here (6):
- ceh-13 (Homeobox protein ceh-13): WBPaper00002941; WBPaper00003508
- egl-18 (Putative transcription factor egl-18): WBPaper00004833
- elt-6 (Transcription factor elt-6): WBPaper00004833
- hcp-3 (Histone H3-like centromeric protein hcp-3): uncertain, WBPaper00005281
- nhr-2 (Nuclear hormone receptor family member nhr-2): WBPaper00040986 | uncertain, WBPaper00002779
- pes-1 (Forkhead box protein pes-1): WBPaper00040986; WBPaper00001926

Genes expressed here: WBPaper00040986 (15):
- sdz-28 (BTB domain-containing protein)
- egl-27 (Egg-laying defective protein 27;GATA-type domain-containing protein)
- hsp-3 (Heat shock 70 kDa protein C)
- sdz-38 (C2H2-type domain-containing protein)
- hnd-1 (Hand transcription factor 1)
- hmg-11 (HMG)
- ref-1 (Regulator of fusion ref-1)
- his-72 (Histone H3.3 type 2)
- hlh-26 (Helix-loop-helix protein 26)
- tbx-38 (T-box protein 38)
- B0310.2 (C2H2-type domain-containing protein;Putative zinc finger protein B0310.2)
- tbx-11 (Putative T-box protein 11)
- aptf-4 (Transcription factor aptf-4)
- tbx-37 (T-box protein 37)
- F38C2.7 (C3H1-type domain-containing protein)

Structure: ABalppa
embryonic cell
Identifier: WBbt:0006741
Parent terms: is a embryonic cell
